Organism: Homo sapiens
Source: Harmonizome dataset HMDB Metabolites of Enzymes
Set type: metabolite
Association: protein-metabolite associations by manual literature curation
Measurement: association by literature curation

Genes (34):
APOA1 APOA4 APOA5 APOB APOC3 APOE CD36 CEL CES1 CETP CPT1A CPT1B CPT2 DGAT1 DGAT2 LIPA LIPC LIPE LIPF LIPG LPL MGLL MOGAT1 MOGAT2 MOGAT3
MTTP P4HB PLB1 PNLIP PNLIPRP1 PNLIPRP2 PNPLA3 PNPLA4 SLC27A1

Gene list: TG(20:3(5Z,8Z,11Z)/22:1(13Z)/22:4(7Z,10Z,13Z,16Z))
Link: http://www.hmdb.ca/metabolites/HMDB51112
